Organism: Homo sapiens
Source: Harmonizome dataset DepMap CRISPR Gene Dependency
Set type: cell line
Association: gene-cell line associations by sensitivity of cell line to gene knockdown
Measurement: relative cell proliferation

Genes (455):
SNX13, ZFHX3, AP2A2, GPD1L, MICAL2, SNX14, HKDC1, AGPAT5, POLDIP3, MIGA2, GOT1, MYADM, NANS, FAM81A, MTFR2, GNE, GALNT6, PDLIM7, RAB9A, KIF13A, HDAC4, NKX2-5, AP2B1, PUS7, HDAC2,
MORC2, TMOD1, DYNC1LI1, ZXDC, CREG2, CDKAL1, GPR149, PPP4R1, TENT4A, ZNF367, IVNS1ABP, H2BW1, COPS9, SUCLG1, HASPIN, HOXB3, FBXO22, CHP1, PLK2, CENPU, MAP7D2, RBBP7, ZC3HC1, CDYL, AGFG2,
PPP1CC, HCN3, HSD17B3, TRAPPC12, AZIN1, AP2A1, ZNF763, MTX2, EBPL, RUFY2, DMD, FHL2, CCL24, RASSF5, EPHX1, STEAP3, TSSK6, PNPO, TMEM11, LRRC26, MSX1, CELF5, CCDC32, GCNT2, MIIP,
KNCN, STX10, SCUBE3, IGF1, PIK3IP1, ANXA8, BORCS5, MTX1, KXD1, MTCH2, FBXO24, MYO1C, FLVCR1, ARL10, PLAUR, TRAF4, ZNF785, VKORC1L1, WASHC2C, CLEC4C, GRAMD1A, RNF166, DPP9, ZNF185, KRT5,
B3GALT6, ZFYVE28, VAPA, SRM, PDSS2, RPL10L, XRCC4, EVI5, CRMP1, KIF3A, MPP3, EXT2, NFE2L2, SYNJ2BP, SCN3B, RBFOX2, KHSRP, SLC35A1, UGDH, CAPN3, STIP1, GATD1, PPP4R3A, HNRNPUL1, GPAM,
ASPA, HEXIM2, FCHO2, FNDC3B, STOML2, PAFAH1B2, EIF2AK2, PITPNC1, LRG1, TMEM51, AP3B2, MAPK14, TRAPPC10, OR8B8, PALM, NABP1, TRAM2, ANKHD1, SDC2, C19orf47, NUFIP2, SPNS3, HAPLN4, PPIP5K2, HTT,
SLC22A23, STX2, PMEL, PRDX1, SUCLA2, TMEM165, SMTNL2, UBE2A, IFI35, HACL1, DNAJC5, PVR, SLC31A1, PAK2, MAGED1, RAB11FIP4, RHOV, TAGLN2, CFAP73, NR4A2, PNCK, NPAS1, WSCD1, ARSI, ATRX,
MBNL1, OR2T27, KLF12, USP32, RIT1, NOAZFP, ACTR5, GNB1, PIP5K1B, WRAP73, SOS1, FAM217A, CBX4, PIERCE1, CYP4F2, CNP, ANGPTL6, FBP2, ZSCAN20, GABARAP, H2BW2, QKI, OSBPL9, SLC39A9, BCL9,
RPS6KA4, CDK5RAP3, DCAF8, FITM2, SMPD4, ANGPTL8, MAPKBP1, SLC36A3, CDCA7L, FABP6, BATF2, BORCS7, CDC25C, CPAP, POLE4, NAV1, GLTPD2, TMIGD2, UCP3, ASB7, UBR3, CHMP1A, DHRS3, CDC50A, CSNK1G2,
PLPPR3, SSH2, ZBTB7A, TMEM208, DSTYK, MECR, RNF207, ABHD11, GLS, XKR6, PDPR, TOMM70, TLCD2, PRDM16, RAB5C, CPD, FAM234B, ZBTB2, VRTN, MRPL44, MYO1G, CACNA1G, BARX2, PCDHB1, SEMA6B,
BARX1, DTNBP1, ERP44, VTN, CNFN, TRIM26, RBM3, MAPK3, ANKH, TRANK1, OR2L13, PPM1D, PHLDA3, FLOT1, ZC3H10, CENPP, SLC25A28, POLR3D, GJD3, XYLT2, LMNA, SCN8A, NFIC, PRCP, LIPT2,
BAD, DAPK2, GGN, KCNS1, FRAT2, SETD2, PEPD, PTAR1, WNT5A, DCPS, RPL41, ZNF513, OR7C2, ZNF81, ZNF212, CYB5R4, FGFR1, ADIPOQ, BMPR1A, CLDN6, ACSF2, CYP2A13, TMEM80, STH, RASSF4,
JUND, DUSP12, PPCDC, PPP6R3, MTM1, MTO1, PGM3, PPP2R2A, EIF4E2, USP31, CHRNA4, RC3H1, VWCE, KGD4, POC1A, RBBP8NL, MRAS, E2F3, TSPYL1, NMNAT1, NFU1, PMM2, GLRX3, MYCBPAP, ASPM,
GPR37L1, ZNRD2, NHLH1, GNPNAT1, MPHOSPH8, SEPHS1, PLEKHG2, CAB39, KRT31, LMO1, PRR11, FAM135B, SSPN, OSBPL11, NAF1, PAQR4, B3GAT1, RNF17, NEK2, CHKA, PTTG1IP, TLN2, BGLAP, PSME3, SLC43A2,
OR2B11, CIZ1, TRAF1, NME4, OXSM, FANCM, TMEM131, RNASE3, PRADC1, CLIC6, SLC35B2, CYB5B, APBA3, SLA, EML2, TTLL12, JUNB, OR52H1, GPR142, IBA57, USP17L13, DHRS7B, CATSPERG, DNAJC16, SPANXB1,
NIPA2, NOSIP, PEX10, CHST13, KLF16, B4GALT7, POLE3, RBP3, TMEFF2, CAPN9, ASPRV1, ITPRID2, KLHL35, DDX1, USP1, PHYHIP, PLA2G1B, MYL5, GSTM4, UBE2Z, FASTKD1, SMIM11, GPRIN2, NPR1, EEF1AKMT4,
DNAJC14, PRXL2C, ARHGEF1, TACO1, PARVG, ATP5MC1, ZFP57, OAS3, SAMD10, CALML4, FBXW12, NCOA4, L1CAM, IRF2BP1, TSLIG3B, ARMC5, IFI30, JSRP1, CA6, NAA35, TNNI3, DCSTAMP, CUL4A, ARRDC2, CCDC97,
LRRC24, KCTD16, TYW1, TALDO1, HYI, BLOC1S2, LASP1, KCNE5, WNT2, UXS1, PSPC1, DHODH, SMC1B, SLC7A5, IRS2, DKK3, GPR156, SMAD3, DSCAML1, ATP13A1, GRB14, ZSCAN31, S1PR4, KAT2A, BCAP31,
TMC2, ZC3H3, USP42, RAD52, SAC3D1

Gene set: NO36
Pleural Mesothelioma, Epithelioid Type cell line (Cancer Dependency Map)
Link: https://depmap.org/portal/cell_line/ACH-001977
